# lung cancer

Organism: Homo sapiens
Source: Harmonizome dataset GWASdb SNP-Disease Associations
Set type: disease
Association: gene-disease associations by manual GWAS curation
Measurement: genetic association by data aggregation from genome-wide association and other genetic association studies

A respiratory system cancer that is located_in the lung. (Human Disease Ontology, DOID_1324)

Genes (1319):
APOE, CHRNA3, CHRNA5, HYKK, CHRNB4, IREB2, FTO, XKR6, PSMA4, TOMM40, ADAMTS7, LPA, TERT, TP63, LDLR, VTI1A, DNAH11, APOM, POLR1H, CHI3L1, HCG18, ABCF1, WHR1, CFB, HLA-DQA1,
MTMR3, C2, PPP1R18, LRFN2, RNF39, LOC646938, MSH5, HCG9, MORF4L1, TCF19, ATP2A1, SH2B1, MUCL3, FLJ45872, POLR1HASP, RBFOX1, HMGCR, HORMAD2, ZFP57, TSBP1, MTCH2, RAB4B, PDE1C, CLPTM1L, FLOT1,
EGLN2, CHRNB3, ABCG8, TRIM31, BDNF, C6orf15, PSORS1C1, BDNF-AS, LOC100129636, SLCO1B1, EVL, EIF4E2, VIRMA, LOC146513, LOC100507065, OR12D3, FADS1, FGF13, BBX, MALRD1, FADS2, RAB3B, TRIM10, NOTCH4, SPMIP3,
NELL1, NRXN1, STK33, NBAS, TSPAN15, RET, KIF16B, MYRF, PDE3A, PGBD1, ERCC2, CELSR2, FEN1, IFNLR1, CACNA2D1, SEZ6L2, CASC15, TGM5, NRXN3, SLC6A6, ACTA2, STK39, TNXB, NPC1, TMEM132D,
ZNF670, CACNA2D3, ZNF827, FAXC, COL23A1, FAIM2, LOC100132891, RBMS3, WDR64, PCDH9, ASCC2, KCNN3, LPP, CYP2B6, SNRPA, CACNA2D4, DSCAM, BHLHE40, FAM186A, HSP90AA1, SEC16B, ZNF254, RARS1, NEGR1, CALCR,
NRDC, ERVV-2, CYP2A6, MRPS21, EGFL8, SLC51A, KCNIP4, ITGA9, SYT6, GPC5, VWDE, ZNF93, RYR2, CSMD1, SLC25A48, CABLES1, ATXN2L, TRPC5, EYA2, LILRB4, TFDP2, APOC1, ARHGAP35, CLPB, PHACTR2,
CAMKK1, ACTN1, BPTF, PRDM15, DTNB, RERG, TBC1D22A, ZFAND4, IL1RAP, STARD13, BIRC5, CNTNAP2, PDE1A, KCNJ6, CDC123, PYY, SMAD6, FNDC3B, NDUFA3, SEPTIN9, MOV10L1, CYP2B7P, LTA4H, AKAP13, JPH3,
ZC3HAV1, TRAPPC9, APP, SMOC1, KLHL32, PTPRJ, CPS1, FBLN5, PDE10A, CD86, RDH12, DNM3, ACP3, ARAP3, TRMT2A, IL7R, TUT4, FAM53A, GALNT10, HSP90AA6P, RAB17, SSBP3, PALS1, CACNB2, FRMD5,
LOC339975, METTL2A, SPINT1, SUPT3H, GPR149, CHN2, BSG, DERA, ASTN2, MAP2, MDGA2, ARFGEF1, SHLD1, KLHL29, GALNT1, PDZD2, AIG1, SPMIP2, EGFR, AKAP6, MAGI1, SLC26A3, IGF1R, MCTP1, NTM,
NR2C2, ROBO2, CADM1, PLK3, ANGPT4, RNF144B, DNAH6, TBL1XR1, CASZ1, ITPR1, PCDH7, GARIN2, AGBL1, CADPS, MACROD2, LRP1B, CDK8, TMEM106B, EEPD1, UBASH3B, ABCC6, FLT3, CHST11, ANKFN1, TPK1,
CHD9, ADAMTSL3, ELMO1, ERBB4, PXDNL, ZNF385D, CYP2C8, BMPR1B, SMAD3, MAP4K4, USH2A, SUSD5, SLC6A3, COL25A1, MSC, ERLEC1, PTK2B, PRICKLE1, CXCL13, CDH13, TSHZ2, NOL8, EHBP1, KIAA1671, CMKLR2,
CELSR1, USP45, CAPSL, PAX2, SPON1, KHDRBS2, DSE, P3H2, MACO1, SLX9, TOGARAM1, LHPP, ALPK3, FGF12, GALNT12, NRG3, GRIN2B, RPS6KA2, KCNJ3, AOX2P, DEUP1, SDHAF3, PTPRD, REXO4, UBE2E2,
VIT, RHD, TTC7A, CLCN6, ITGAM, KCNIP1, TOM1, SECTM1, VARS2, TMEM248, TIE1, ZBTB7C, MYLK, ZNF652, SCFD2, CLCC1, MMS19, FBXO11, CENPP, ZNF407, NREP, PRKN, SLC13A1, LRPPRC, UST,
EIF2B3, PACRG, KCNQ1, FMN2, DCLK1, MEMO1, CETP, SOX5, LINC00540, FRMD4A, ARMC8, SPAG16, ADGRA3, LRMDA, CLSTN2, EIF2S1, TAFA5, PELI2, CCSER1, CAMTA1, LOC283194, ZNF804B, CACNA1C, CFAP43, GABRB3,
DENND4B, HEMK2, PTPRS, PTPRK, PPFIBP2, CSMD2, ERG, PTCH2, SEZ6L, SRD5A3, HELQ, EIF3E, C6orf89, ASS1, FBLN1, ESRRG, TFEC, COL13A1, NGEF, LDB2, PIP4K2A, TMEM87A, BRD1, HDAC4, PTPRM,
TNIK, KCNJ4, PDZRN4, SNTG2, LINGO2, THTPA, SLC17A2, NMRAL2P, MICAL3, ACSBG1, SLC8A1, NEIL2, GALNT18, GRAMD1C, MTUS2, AHCTF1, AP1S3, CLASP2, RCAN2, ARHGEF3, MACROD1, KIAA1217, LIMCH1, GBA3, DOP1A,
MLPH, PRR16, GRID1, KIF13B, TENM2, HEG1, OSBPL5, GATAD2B, MIS18BP1, ZFPM2, SLC38A4, RGS7, ECM2, SLC39A1, PLPP3, GUCY1A2, PPARGC1A, SLC9A9, MYO16, LNX1, KCNH1, JAZF1, SCHIP1, PCDH15, SORCS1,
AKNAD1, SERPINB11, HS3ST4, GARIN1B, LOC339862, UMODL1, DIS3L2, ABCC11, CADM2, NAV2, ABCC2, TAF1A, PRKCB, SCARA3, WDR72, PRKG1, DMPK, CHCHD3, PLD5, RNF43, LPXN, ANKS1B, WHRN, MRPL47, ATP6V1E1,
LOC728755, LUZP2, SBF2, MAD1L1, GLIS3, UBE2W, ASPA, IQCJ, KCNB1, LAMA2, ELOVL6, SMAD7, ST8SIA6, LOC145845, SEMA5A, SLC24A3, PATJ, PLCL2, TMEM183A, SPIDR, ATP2B2, SCLT1, SEZ6, GALNT13, CDH4,
MYO3B, GRM7, ERN2, LRBA, LINC00687, PLB1, FAT4, RANBP1, ADARB1, AIMP2, RAD21, GALNTL6, CCDC174, TMEM165, NKAIN3, LYN, SCUBE1, ITGB2, CFAP61, SAMD3, FAM111B, RELN, PDZRN3, MICOS10-NBL1, DAB1,
DCAF4, FAM163A, THADA, CLIC5, NUP160, SPTBN1, LRP5L, KMO, SCN3A, CSPP1, MAN2B2, LINC01621, PADI3, PARD3B, CFAP299, SLIT1, CD38, CTIF, FGF6, SGCD, ERC2, ENTREP2, PELP1, SNAP25, ATXN1,
IRAK3, NXPH1, OSBPL1A, ABCC5, FRMD6, LINC00578, SGK1, SNCA, SEMA3E, TOX, ARHGAP15, SRGAP1, CNTN5, CLOCK, TRMT9B, SLC14A2, NFIA, ZFHX3, TG, MPEG1, PRUNE2, GAN, AFDN, ABCA13, LTA,
PREX2, MARCHF1, CMBL, CHRM3, CALN1, IQGAP2, ABLIM1, RBM47, CAMK1D, TRIM22, DOCK2, DOCK10, BASP1, CTNND2, PLCXD2, SP140, ANO10, ASIC2, LARGE1, FRRS1L, C19orf44, TEAD1, MAP3K7CL, GPSM2, EIPR1,
PRMT3, ANO3, RAD23B, LOC100506023, RRN3P2, PDCL2, FREM1, MFAP2, USP43, UPK1B, MMP14, EYS, UBE2G1, CHD2, LOC100287329, DENND1B, TTC1, HMGXB4, HDAC9, AGBL4, ZNF695, USP10, CALHM5, KPNA3, APAF1,
IKBIP, TFPT, CNTN4, OSBPL3, LMNB2, HDX, ZBTB10, TACR1, SMARCB1, FXYD6, TBXAS1, KDM4B, DLGAP1, JARID2, TNFSF13B, PLCB1, MPPED1, CCDC134, STAM2, MAP3K21, STON1, LOC729506, SERPINA5, CEMIP, ABCA8,
FOXN3, CSGALNACT1, PRPF31, TGFBR3, KIF26B, ZFYVE1, ZBTB16, DZANK1, LMNA, ABAT, SLC2A5, BACH2, SEPTIN4, CLCN3, FGF1, HNRNPM, WSCD1, EPHA6, CGNL1, CACNA1S, ACOXL, ARFIP1, TCF3, SMYD3, RFTN1,
CALD1, ALOXE3, PTPRVP, RPS9, LCN10, CALHM4, CYP4F12, KCTD16, ITSN1, ERI1, AAA1, SAA2, IL1RAPL1, RGS6, SULF1, DACH2, CLNK, BANP, ADCYAP1, LSAMP, IGSF21, BTNL2, ETV6, TXNDC8, CPM,
CACHD1, PMM1, DESI1, RSPO2, ADAMTS17, OXCT1, AHDC1, PRKCH, UFM1, IFT81, PAGR1, ATP2A2, PRDM6, MAP3K20, EIF2AK1, ATP10B, RAB32, MEI1, HSD11B1, SIGLEC15, CCDC6, SLC10A2, PLBD1, ADGRD1, INSC,
FHIT, GCNT1, SCOC, CNN3, CD44, RNF217-AS1, ONECUT1, MYH14, PRRX2, TIMP2, RIMS3, SLC9C2, TSPAN11, ZNF767P, NEDD9, MMP16, EBF3, MAGI2, VGLL4, SH3BP5, DCN, FAT3, SLC25A21, CPNE4, AARD,
CBFA2T3, BICDL1, TTC7B, LAMC3, PPFIBP1, STK10, TRPM1, DNAH17, FGFR2, SCN5A, RYR3, DCLK2, SLC34A2, CMKLR1, PHF24, GPM6A, TARBP1, TJP2, TAS2R38, DPY19L2P2, ABL2, EPHX1, FRMPD4, PLXDC2, CUX1,
CPNE2, PMEPA1, C1orf21, LRRC20, NKAIN2, DDX60L, LAIR2, NBEA, C1orf198, CNTNAP4, SYT17, CPPED1, ANKRD44, NDE1, ARHGAP24, AAK1, HVCN1, BMP5, NOSTRIN, GALNT17, VASP, SLC25A31, LSP1, SELENOO, FLVCR2,
PRRC2A, THSD7B, FAM114A1, SURF4, FOXI1, PSMC6, PRKRIP1, GCSAM, MTMR4, RBFOX3, SRRM4, LOC100505938, BAG6, B3GAT1-DT, ATE1, DNAJB14, SERGEF, STK17A, LOC157273, STXBP6, SYT1, LARS1, DMD, ATP8A2, ASPH,
ITLN2, IGSF11, PRPS2, SLFNL1, IL6R, CTNNA2, EBF2, RSU1, CTNNA3, GTF2A1L, SEC14L3, PDGFD, DYNLL2, IL1RAPL2, NFATC2, ACSM4, ZFYVE28, MYO10, GRIA3, CREB5, CCDC171, LOC400794, PTAR1, PCCA, STK32C,
GPR68, ARHGAP25, RALGDS, HHAT, TRIM36, SCMH1, PES1, ACOT2, LRP8, GOLT1B, TAFA2, PART1, MYCL, SMIM23, DDX10, MRO, MYO1F, PCNT, SPATA17, SGCZ, GFRA1, ADAMTS20, UROC1, TENM4, SLC38A10,
SLC22A16, TTC29, DRC1, SHISA6, CORO2B, YIPF4, EXOSC9, TRIM77, GRK5, PDE4D, PDE2A, CLRN1-AS1, TEX14, NAALADL2, ITGA6, NTN1, CREG1, COL5A1, CCDC148, SLIT3, RBMX, BCL3, HMG20A, MGAM, GALNT5,
LAMB1, TRPC7, SLC39A11, PHLDB2, LOC100506393, VWC2L, PAK5, SLCO3A1, SNX29, GRID2, WNK2, PPM1E, HYAL4, MALT1, SH3GL3, PKIB, MMP11, QTGAL, HPCAL1, TAX1BP3, DELEC1, PRMT7, LST1, MICU3, LOC100506944,
RASGRF2, ZNF2, PHACTR1, PRDX6, GRIA4, LRRC28, BCAS3, SLC45A4, MTCL1, RPS24, ZNF775, CNOT3, CRB1, PKP1, RNF150, LDLRAD4, TPTE, CD80, LAMB4, TRDN, RGS5, CDK5RAP2, CCDC102B, NFATC3, DPYD,
DPYS, CNDP1, TIMMDC1, LOC100506272, HS6ST3, VRK3, TANC1, AGAP1, CTBP2, FBXW11, LINC01121, ACO2, GYS2, AK5, RECQL, MRPS14, ANTXRL, DAPP1, PLA2G4A, PLXNA4, HSPA4L, AKAP1, STON1-GTF2A1L, CA12, MEIS2,
ETS1, TAF13, RSPH4A, GRB2, BPIFA3, BAG3, TTC39B, SREBF2, AFF3, SPAM1, DNAJC18, ZFP91, CNTF, LRP2, PANX2, LRP12, CHRDL1, SEMA3C, NSL1, MT1H, EREG, TMA16, CLN8, LOC285627, CRIM1,
LMO1, SCLY, DCC, LMBR1, ATP13A2, MAST4, SPIN1, COPS9, ENPP1, CDIN1, DRD2, ZRANB2-AS1, ARHGAP22, NUMB, COL4A4, EMILIN2, HLCS, BARX2, ZNF726, RAB35, NRG1, DTNA, PDE11A, PADI4, LOC100507661,
TKTL1, NEK1, SERPINB5, HNRNPH2, SP140L, CACNG2, NFKBIL1, RMST, CHRNA7, RIMKLA, MYOCD, ABCA1, CEP120, TNS3, SLC15A5, MN1, INTS9, HSF5, NSMCE2, DSEL, ANK2, PFDN4, SMARCA2, ABLIM2, BOK-AS1,
ZNF385B, PPP1R14C, SPPL2B, KIN, OLFML2B, CDX1, MAP1A, TCF7L1, PMS2, DGLUCY, AKAP7, LY86, CHDH, OSTM1-AS1, LIN28B, MGLL, GPAT4, SBF1, B3GAT1, FGF7, ESR1, KANK2, ZMAT4, RBBP5, SVIL,
RALGPS2, FGF14, CHERP, RSBN1L, FASTKD4, FAM3B, LOC643542, ITIH2, AMPH, ANK1, POLR3A, CEP128, TRIM37, EYA1, VWF, INPP4B, ZNF514, EDA, SETD7, COX17, SPATA24, NFASC, LRRC3B, CMIP, CDH9,
DNHD1, GLI2, GUCY1A1, NLGN1, CTPS1, GABRB2, PAG1, TSPAN9, UBR1, DGKB, KERA, CCL25, PAPPA2, LINC02389, RAB3C, PNPLA1, CTRB1, LOC100506497, CPA6, ITGBL1, CECR2, FAM13A, MAP3K5, APBA2, FARP1,
BBOX1, KDM1A, ATP2A3, CYP39A1, PPEF1, CREB3L2, NPFFR2, PPME1, UTP18, XXYLT1, FCGBP, ABCC4, SAXO1, PIEZO2, ZNRF3, STXBP5, TMEM163, GPANK1, SEC63, SORCS2, VLDLR, M6PR, PHC1, MAP2K4, EML1,
TLE2, CDH2, SKIC2, PDCD6, LOC100507424, FKBP11, MEOX2, ODAD2, CTNNAL1, CARMIL1, ANKS1A, CYP4F8, ELP1, DPF3, NCOA2, KAT2B, LAMA1, DLST, LINC00189, CDH8, BCR, C8orf34, NALCN, SLC35D2, KLRG1,
PUS10, ABCC1, C5, FAM178B, SH3PXD2B, OGFRL1, FRMD8, DENND11, PCSK6, HSP90B1, MPP7, USP34, IQSEC3, ITPR2, DDX39B, CPNE5, MAN1B1, SHROOM3, ZMYND15, CHODL, HPSE2, KCNE1, TTYH1, LOC100507195, LOC441601,
CAMKMT, SLC13A5, STN1, PLEKHG4B, MYH9, SLC2A7, SLC17A1, SRD5A2, ALKBH6, DOCK1, TMCO6, PRC1, EHMT2, JAML, ZC3H3, CA10, CLIP3, SUN5, SGMS1, CAPN12, TCEA3, EFCAB8, PCDH17, COL19A1, SCARB1,
LOC100506985, BCL11B, PTPRO, PAQR5, GPA33, TP53BP1, GLDN, ADARB2, JADE2, NIM1K, AIFM2, SP100, SEMA6D, AHSA2P, WNK1, NUCB2, ULK2, PPARA, GTSF1, PSD3, RNF168, ATP6V0A4, SETBP1, TAF9, LOC644662,
DPH6, MRPL54, LOC285692, TMEM255B, ACTN4, FOXP1, MRPL23, ALDH7A1, NELFE, ARHGEF10, EIF3K, RYR1, ZNF229, LBH, AMPD3, IP6K2, PPA2, AGPAT3, SFTPB, KLF12, MS4A2, GPR158, LOC440600, ELF3, HCG27,
DLG2, GNAI1, LRRC4C, NUDT3, PITPNM3, TBC1D8, DOCK5, KMT2E, CDH23, BAZ1A, SORBS3, MCHR2, BSN, DGKI, REM1, TMEM222, EFR3A, PTPN13, PKHD1, ARK2C, FMN1, GABRB1, MIR3135B, AADACL3, ROR1,
PCDHA9, RASGRP3, ARID1A, LINC00473, UBOX5, SCAF11, TGFB2, LOXHD1, SECISBP2L, MTHFR, MROH2A, RAI1, ZNF287, MTUS1, ADGRB3, SH2D4B, PDGFB, SASH1, ITPR3, ONECUT2, KCNMA1, SLC1A2, PTCHD3, LAMA4, XPO1,
CDH10, ABCG1, TACC2, PBX1, NEBL, GSG1L, KLHL31, LHFPL6, SPACA1, MAPK4, C3, F2RL2, CARD8, LGMN, DEMA1, WWOX, SPRED1, KSR2, TSPAN33

Link: http://jjwanglab.org/gwasdb/gwasdb2/gwasdb2/go_trait/DOID:1324
